Organism: Homo sapiens
Source: Harmonizome dataset TISSUES Text-mining Tissue Protein Expression Evidence Scores
Set type: tissue
Association: protein-tissue associations from automated text-mining of biomedical literature
Measurement: association by text-mining

Genes (582):
AMELX, AMELY, AMBN, MMP20, ENAM, DSPP, ALPL, ALPG, ALPP, KLK4, AMTN, TNFRSF11B, BGLAP, ACP3, TUFT1, MSX1, ODAM, BMP2, RUNX2, TNFSF11, SPP1, IBSP, MSX2, BMP4, HEBP1,
SHH, HACD1, MMP25, PAX9, CEMP1, SP7, TMEM54, BMP7, PITX2, FAM20A, KRT14, MMP8, BGN, NOTCH1, SPARC, TNC, FN1, FGF4, TGFB1, LEF1, IL1B, ODAPH, FGF10, CTSK, CSF1,
ADAM28, PTH, FAM20C, FMOD, MMP2, IL1A, SDC1, MUL1, MMP9, DLX3, PTHLH, SOSTDC1, PCNA, LHX6, BARX1, DLX5, DCN, FGF1, CD44, NOG, MMP13, TNF, BMP3, SPON1, SP6,
AXIN2, FDCSP, FGF3, CALCA, PHEX, IL6, BTBD16, MGP, OSR2, CNNM4, DNAH8, COL1A1, S100G, MMP1, CDH1, NOTCH2, WDR72, QRICH1, GDF5, LGR5, BMP6, NT5M, DLX4, CLCN7, LAMP1,
WDR7, FGF2, VDR, SOX2, WNT6, PDGFB, MCAM, NOTCH2NLA, C1QB, NES, JAG1, MNX1, PTGS2, ATP6V0A1, MEPE, PTCH2, GLI1, ARHGAP6, SOST, PTCH1, GLT6D1, THY1, FGF11, BSG, WNT10B,
TLR2, TIMP1, CTNNBIP1, SERPINF2, DACT2, PPA1, WNT5A, TIMP2, MMP3, SPRY4, SLC4A4, ASPN, SEMA3A, IGF1, LHX8, TLR4, CRP, TNN, SLC24A4, CTSC, CTNNB1, ADIG, PTH1R, DLX1, PERP,
CCL2, DKK1, RECK, MGAM, SPRY1, CALB1, NTF4, MMP14, CA2, SACK1H, DKK2, CAP2, CA8, DNTT, CALB2, IL17A, GJA1, CCN2, PRKAR2A, HOXC13, NGFR, FBLN7, F2R, FAM20B, FGF14,
TENT5A, VCAN, CCL5, MAPK8IP2, DACT1, HSPB7, JAG2, KRT19, ZNF84, TSPO, EDA, EPC2, FGF23, DPP7, FGFR2, MECOM, CD34, CLCN5, CA6, MET, NR4A3, KLF10, JUN, DBX2, WNT3,
PDPN, AHSG, EVX2, UNC50, KRT5, CSN1S1, TP53, KRT8, SIL1, FANCL, NANOG, POSTN, KLF4, BCL11B, OMD, CA11, ALB, ATP6V1B2, SMARCA4, TUBB4B, PRTG, CALM2, CALM3, SMARCA2, CALM1,
SPPL2A, NTN3, NGF, NOTCH4, ITGA6, COL7A1, CXCL8, DNAJB6, MTNR1A, SLA2, IL10, CMKLR1, SLC4A2, SDC2, SEMA3F, CLDN1, DCC, NELL1, GDF7, ZBTB16, FGF9, TGFB2, WNT10A, HRAS, CD63,
TMSB4X, CDH18, RPL21, VCL, DLL1, ACP5, CCL3, CD4, WIF1, CDH12, PELP1, FGFR1OP2, FGF20, INS, CAP1, CROT, MIR214, LAMP2, KRT4, TRAF6, MBOAT7, SFRP1, CLSTN1, ARHGAP17, S100A4,
CFTR, ITGB6, MPO, MTX3, PLXNB3, CALCR, EVC2, CASP3, SMAD2, NUCLEOLIN, MCM2, ST7, DACT3, FGFR1, FST, GDNF, PTGES, BMP8A, GDF11, FGF17, PLAU, GFPT2, RUNX3, PSMD14, NRP2,
TGFBR2, FGF8, MAPK8, ATP6V0D2, NFATC1, TERT, IL17RE, FOS, MID1, CYP27B1, BCL2, DNAJA1, PLG, CLDN7, EGFL6, SGO1, WLS, FGF16, FZD1, NFATC2IP, EGFR, SMAD4, KCNJ6, EVX1, IL17RD,
CDH2, ROCK1P1, LRP5, KHDRBS3, CRABP1, KITLG, NFIC, GAS1, TFDP3, WNT3A, SPRY2, CHRNB1, PTPN2, PIGP, ARPP21, FBN1, NOTCH3, EFNA2, FGF12, ITM2A, WNT1, RGMB, COL1A2, BMPR1B, TMEM131,
CSF1R, ATG7, SMR3B, DPYSL4, SCUBE1, SLC20A1, HSPD1, SIX4, GHR, TGFB3, CNOT8, DCSTAMP, SP3, SCN10A, CCT5, AKT1, FTH1, KDM2B, ROCK1, GLI3, CELSR1, ATG12, CEBPZ, PLXNC1, PLXNB2,
FZD3, TRAF4, PTPRF, RBP2, CRABP2, NTF3, FHL2, NRTN, BCAN, NCAN, PLXNA1, PLXNB1, APLP1, FOXJ1, SEMA3B, SHOX2, NRP1, AQP5, GGA1, TRAF1, EPHA4, STPG1, SIX5, EFNA4, TJP3,
EPHA8, ST6GAL2, OSTM1, CHD3, COPB2, TUBA1B, SLC7A5, SV2C, SRSF1, VPS11, CYP26A1, SMO, SLC20A2, AGK, IL1R1, KRT15, PCSK6, ATG5, RDX, PLXNA3, ACP4, RAB4A, NECTIN1, DAG1, HOXD12,
CLU, LAMA5, SDF4, CNDP2, MSN, PSAT1, IFNGR1, TAB1, RUNX1, CSF3R, FTL, SIX1, GLI2, TGM2, KRT7, SDC3, BMPER, MDK, PDLIM7, TRAF3, ALDH1A2, NDUFA5, ZNF22, STAT2, NEO1,
IVL, FZD2, GFRA1, NIPBL, TNFRSF10A, SIX2, TPP2, DLX6, RBP1, OCLN, PLXNA4, SMARCB1, FGF7, APC, XBP1, TJP1, KLK5, SFRP2, WDR5, SV2B, PDGFRA, DVL1, DSP, SERPINB6, SMAD7,
PROM1, BCHE, HPSE, CSN3, ALX4, ENTPD5, EFNA3, NTN4, P2RY14, MCM7, PLS3, S100A2, DSTN, LTBP3, ORM1, PRSS1, LTBP2, CD74, PTTG1, PITX1, SMAD6, KRT1, EPHA3, EPHA7, PIK3CA,
TRPM5, CRYAA, ROBO1, TRPM4, KLF9, DKK3, HGF, EIF3A, KRT10, TJP2, TSC22D3, AIFM1, EFNA1, BMP5, LORICRIN, CA14, ENPP1, GDF2, SFRP5, SDC4, TYK2, GOLPH3, KRT18, NT5E, SRMS,
STMN2, MRAP, LAMB2, MGAT4C, KIF3A, RING1, GJA5, CYP26C1, CYP26B1, WNT11, KRT6B, SLC26A4, STAT1, CTRL, GADD45G, NLRP10, RAC2, PRC1, DICER1, LGR6, COL14A1, CLMP, GPI, JAK3, KRT17,
ASXL1, PURA, SLC24A1, PRKAR2B, TMSB10, TCF4, ETV4, ATP11A, DLD, CAST, IFITM2, FBLN1, BDNF, RSPO2, FGFR3, WNT2, THBS2, NFKB1, TBX2, ATF2, ARHGAP4, JAK2, CTRC, CA13, CLDN4,
AQP2, ARNT, SP1, EPHB3, PER2, EPHA2, EPCAM

Set: alveolar bone
The thin layer of bone making up the bony processes of the maxilla and mandible, and surrounding and containing the teeth; it is pierced by many small openings through which blood vessels, lymphatics, and nerve fibers pass. (BRENDA Tissue and Enzyme Source Ontology, BTO_0001383)
